# nuclear pore linkers

Organism: Schizosaccharomyces pombe
Source: Gene Ontology annotations
Aspect: cellular component
Evidence codes: ISO sequence orthology

A substructure of the nuclear pore complex (NPC) that serves to connect members of the central transport channel (composed of FG-nucleoporins) to the core scaffold (composed of the inner and outer NPC rings). In S. cerevisiae, the linkers are Nic96p and Nup82p. In vertebrates, they are Nup93 and Nup88. Components are arranged in 8-fold symmetrical 'spokes' around the central transport channel. Both linkers can be isolated in association with specific FG-nucleoporins, complexes that are sometimes referred to as the Nic96 complex (Nic96p-Nsp1p-Nup49p-Nup57p) and the Nup82 complex (Nup82p-Nup116p-Nup159p-Gle2p).

Genes annotated directly (1):
- nup82 (linker nucleoporin Nup82): part of, ISO

Identifier: GO:0044612
Parent terms: is a nuclear protein-containing complex; part of nuclear pore
